Set: teratozoospermia
Species: Mus musculus (genes given as human orthologs)
Database: Harmonizome dataset MPO Gene-Phenotype Associations
Description: A structural anomaly of sperm. (Human Phenotype Ontology, HP_0012864)
Link: http://www.informatics.jax.org/searches/Phat.cgi?id=MP:0005578
Set type: phenotype
Association: gene-phenotype associations from phenotyping studies of knockout mice
Measurement: association by various assays depending on phenotype

Genes (153):
DYNLT2, CUL4A, PRND, VPS54, TTLL5, SERPINA5, KMT2E, GBA2, ING2, SPACA1, PLA2G3, TNP2, GPX4, FOXJ1, PPP1CC, SPEF2, SPINK2, AURKC, ODF1, CDK16, GPX5, FHL5, RABL2A, LRP8, HERC4,
NEURL1, FKBP4, DPCD, HOOK1, ENO4, ATAT1, SIRT1, FABP9, GALNT3, TALDO1, BRWD1, FOXI1, ALKBH5, AHR, TTLL1, EGR4, ELOVL2, WIPF3, TBPL1, FSHR, GMCL1, KATNB1, CYP17A1, CSNK2A2, AK7,
OAZ3, SLIRP, CNBD2, AKAP4, PICK1, ADGRG2, TMF1, GOLGA3, STYX, OCA2, CHD5, TDRD5, H1-7, CATSPER3, SPAG16, NCOA2, KRT19, NECTIN2, TAF7L, ZPBP2, JAM3, CATSPER4, TEKT4, RXRB, IDO1,
NUP210L, SEC23IP, ZFP42, PRNP, QKI, SPESP1, KDM3A, NPHP1, SPEM1, PMS2, RIMBP3, AGFG1, CREM, MKKS, NSUN7, NME5, FOXN1, CADM1, PRM2, CATSPERD, NPC1, TNP1, ARL6, HMGB2, ADAD1,
SPAG6, ODF2, BBS4, M1AP, TPGS1, PIP5K1A, CAMK4, ROS1, SLC26A8, JUND, ESR1, TSSK6, TEKT3, TBC1D20, SPMAP2, ATP1A4, KCNJ6, MNS1, SELENOP, DPY19L2, GALNTL5, CNOT7, RARA, TAF4B, ZPBP,
PRSS21, GNRHR, ADCY10, UBE2B, EHD1, BBS2, TBXT, PSME4, CD59, TEKT2, ASPM, GRID2, PRM1, BBS1, PAFAH1B1, SMPD1, CSTF2T, SEPTIN4, MEIG1, TGFB2, AKAP9, SEPTIN12, GTSF1, CLIP1, CYP19A1,
AGTPBP1, GOPC, VDAC3
